# PPY

Organism: Homo sapiens
Source: Harmonizome dataset Guide to Pharmacology Protein Ligands of Receptors
Set type: ligand (protein)
Association: receptor-ligand (protein) associations by expert curation
Measurement: association by literature curation

pancreatic polypeptide. This gene belongs to the NPY family and it encodes a protein that is synthesized as a 95 aa polypeptide precursor in the pancreatic islets of Langerhans. It is cleaved into two peptide products; the active hormone of 36 aa and an icosapeptide of unknown function. The hormone acts as a regulator of pancreatic and gastrointestinal functions and may be important in the regulation of food intake. Plasma level of this hormone has been shown to be reduced in conditions associated with increased food intake and elevated in anorexia nervosa. In addition, infusion of this hormone in obese rodents has shown to decrease weight gain. [provided by RefSeq, Jul 2008] (NCBI Entrez Gene Database, 5539)

Genes (5):
NPFFR1, NPFFR2, NPY1R, NPY4R, NPY5R

Link: http://www.guidetopharmacology.org/GRAC/LigandDisplayForward?ligandId=5539
